GO term: dicarboxylic acid transport
Species: Saccharomyces cerevisiae S288C
Database: Gene Ontology annotations
Description: The directed movement of dicarboxylic acids into, out of or within a cell, or between cells, by means of some agent such as a transporter or pore.
Identifier: GO:0006835
Parent terms: is a carboxylic acid transport
Child terms with annotated genes: C4-dicarboxylate transport (7); alpha-ketoglutarate transport (1); isopropylmalate transport (1); L-glutamate import (6); malonic acid transport (1); quinolinic acid transmembrane transport (1)
Aspect: biological process
Evidence codes: IDA direct assay; IEA electronic annotation

Genes annotated directly (2):
- DIC1 (Dic1p): involved in, IDA PMID:9020177; IDA PMID:9559855
- DIP5 (dicarboxylic amino acid permease): involved in, IEA

Further genes annotated to more specific terms (10):
- OAC1 (Oac1p)
- ODC2 (mitochondrial 2-oxodicarboxylate carrier)
- AVT6 (aspartate/glutamate transporter)
- ODC1 (mitochondrial 2-oxodicarboxylate carrier)
- AVT5 (amino acid transporter)
- AGC1 (citrin)
- TNA1 (Tna1p)
- AVT7 (Avt7p)
- SFC1 (Sfc1p)
- YHM2 (Yhm2p)
